# purine nucleobase biosynthetic process

Organism: Pseudomonas aeruginosa PAO1
Source: Gene Ontology annotations
Aspect: biological process
Evidence codes: IEA electronic annotation

The chemical reactions and pathways resulting in the formation of purine nucleobases, one of the two classes of nitrogen-containing ring compounds found in DNA and RNA, which include adenine and guanine.

Genes annotated directly (2):
- purD (phosphoribosylamine--glycine ligase): involved in, IEA
- purF (amidophosphoribosyltransferase): involved in, IEA

Further genes annotated to more specific terms (4):
purM PA0148 apt PA4645

Identifier: GO:0009113
Synonyms: purine base anabolism; purine base biosynthesis; purine base biosynthetic process; purine base formation; purine base synthesis
Parent terms: is a purine nucleobase metabolic process; is a nucleobase biosynthetic process; is a purine-containing compound biosynthetic process
Child terms with annotated genes: purine nucleobase salvage (3); adenine biosynthetic process (2); guanine biosynthetic process (1); hypoxanthine biosynthetic process (1)
